Organism: Mus musculus
Source: Rat Genome Database disease ontology annotations
Evidence codes: IMP mutant phenotype; ISO sequence orthology

Genes annotated directly (21):
- Ace (angiotensin I converting enzyme): treatment, ISO PMID:18339134
- Alpl (alkaline phosphatase, liver/bone/kidney): ISO from ClinVar PMID:15135428
- Egln1 (egl-9 family hypoxia-inducible factor 1): IMP PMID:24121508; ISO PMID:16407130; ISO PMID:21828119; 2 more
- Epas1 (endothelial PAS domain protein 1): ISO PMID:18650473 | susceptibility, ISO PMID:25792003
- Epor (erythropoietin receptor): IMP PMID:8400289; ISO PMID:11158582; ISO from CTD PMID:16484586; 1 more
- Fbn1 (fibrillin 1): ISO from ClinVar PMID:25741868
- Gata1 (GATA binding protein 1): ISO PMID:27587253
- Gh (growth hormone): ISO from CTD PMID:15161484
- Hba-a1 (hemoglobin alpha, adult chain 1): ISO from CTD PMID:1634355; ISO from ClinVar PMID:2227935
- Hba-a2 (hemoglobin alpha, adult chain 2): ISO from ClinVar
- Hbb-b1 (hemoglobin, beta adult major chain): ISO from ClinVar PMID:10722117; ISO from CTD PMID:1117598
- Hbb-b2 (hemoglobin, beta adult minor chain): ISO PMID:4719677
- Jak2 (Janus kinase 2): IMP PMID:15793561; IMP PMID:19413997; ISO from CTD PMID:17267906
- Med12 (mediator complex subunit 12): ISO from ClinVar PMID:25741868
- Myrf (myelin regulatory factor): ISO from ClinVar PMID:25741868
- Nf1 (neurofibromin 1): ISO from ClinVar PMID:10712197
- Proc (protein C): ISO from ClinVar PMID:25741868
- Serpine1 (serine (or cysteine) peptidase inhibitor, clade E, member 1): ISO PMID:9405184
- Sh2b3 (SH2B adaptor protein 3): ISO from ClinVar PMID:25741868
- Slc30a10 (solute carrier family 30, member 10): ISO from CTD PMID:22926781
- Vhl (von Hippel-Lindau tumor suppressor): ISO from ClinVar PMID:15642680; ISO PMID:16210343

Further genes annotated to more specific terms (11):
Bcl2l1, Bpgm, Cd36, Elane, Epo, Fbln2, Glra2, Gsr, Gstm1, Hfe, Ifna2

Disease: polycythemia
A bone marrow disease characterized by an increased number of red blood cells in the bloodstream resulting in thicker blood and reduced blood flow.
Identifier: DOID:8432
Synonyms: erythrocythemia; erythrocytoses; Erythrocytosis; polycythemias
Parent terms: is a bone marrow disease; is a hematopoietic system disease
Child terms with annotated genes: hypermanganesemia with dystonia 1 (1); primary polycythemia (20)
